Gene list: PMC4388387-pone.0122333.s005.xlsx-178 WTG down-Lee Et Al 2007
Species: Homo sapiens
Database: Enrichr library Rummagene signatures
Study: PMC4388387
Set type: gene sets mined from supplementary tables of open-access papers
Resource: https://rummagene.com/

Labelled down (66):
ANXA2, ANXA2P2, ARHGEF10, ARPC1A, BCAS2, BEX3, BSCL2, CCSER2, CCT4, CCT6A, CHD9, CHMP2A, DAXX, DDB2, DNAJA3, ELF3, FEN1, FOXE1, FRMD8, FRMD8P1, GABPB2, GALNT1, HAX1, IER3, ILF2,
JUN, MDH2, MRPL10, MRPL20, MSN, MYL6B, NANOS3, NAP1L1, NAXE, NCBP2, NCBP2L, NMT2, NUCB2, PBX1, PEA15, PEX1, PGK1, PHEX, PKM, PPFIBP1, PPIA, PPIB, PPY, RAB6A, RAB6C,
RAB6D, RHOC, RPS16, S100A11, S100A13, SLC26A8, SOX4, SRP14, STOML1, TAT, TNFRSF12A, TPM2, TPM3, TUBA4A, WARS1, YWHAB
